# alpha-Thalassemia

Organism: Homo sapiens
Source: DisGeNET, all sources
Class: Disease or Syndrome

Score 0.3 or more (4):
HBA1, HBA2, HBB, ATRX

Score 0.1 to 0.3 (3):
- G6PD (glucose-6-phosphate dehydrogenase)
- HBG2 (hemoglobin subunit gamma 2)
- SEA (S13 erythroblastosis (avian) oncogene homolog)

Score below 0.1, mostly text-mined (79):
HBZ, ATR, PMCH, UGT1A1, COL9A1, COL9A2, COL9A3, COMP, HBG1, SCN8A, HP, MYB, HBS1L, RN7SL263P, DAXX, EPO, PSMA5, TP53, AP5Z1, KLF1, BCL11A, DOCK11, OR10A4, ACTB, ADCY9,
RUNX1, CD19, CD34, CD36, CD37, CEBPD, CR1, DAP, F3, HBD, HFE, HMOX1, LMNA, MSMB, MST1, MTHFR, POLA1, PGD, PKD1, RAG2, RASA1, SMARCA2, SMARCA4, TEK, TERC,
TFRC, TGFBR3, VCAM1, HBFQTL2, NPRL3, RNGTT, RGS6, ZMPSTE24, SLCO1B1, FASTK, AHSP, UGT1A10, UGT1A8, UGT1A7, UGT1A6, UGT1A4, LUC7L, HAMP, TSPYL2, NSD1, TMPRSS13, ATAD1, LMLN, FTMT, SCLT1,
CDAN1, EPGN, LINC01194, MIR144

UMLS: C0002312
